Transcription factor: ZXDC (ZXD family zinc finger C)
Species: Homo sapiens
Database: ChEA3 tissue library, retina
Content: genes co-expressed with the factor in samples of this tissue

Co-expressed genes (300):
CHD7, POU2F1, WDR33, ZNF608, MEIS1, DISP3, ACVR2A, PUM1, ADGRB3, ZNF398, ZNF354C, BRSK2, PCM1, TTC21B, SORCS2, RBM12B, ANGPTL1, CRB1, NBEA, CSRNP3, ARMC8, KIAA1958, TOP2B, ZBTB40, MSI1,
KCNA3, ZNF510, ZNF638, HECTD4, MSL2, MED13L, ZNF292, WDFY3, IGSF9B, HMBOX1, ZNF596, FAM184A, SRGAP3, TET1, NR2C2, MAGI1, FRYL, PHIP, PRDM13, REPS1, ERCC6L2, ZNF644, DCLK2, HMX1, PSPC1,
CADPS, KMT2C, N4BP2, PDIK1L, KIF1B, ADGRL3, AC125232.1, NIPBL, PPP1R9A, KMT5B, THSD7A, AASDH, EPC2, ZNF454, PAN3, INO80D, ZNF484, RFX3, ZBTB10, MTCL3, ZFP62, CNTRL, NRCAM, ANKRD36, PPP6R3,
GRIA4, PTBP2, RASGEF1B, XPA, ZNF678, PLCL2, RBM33, RIMBP2, FBXW7, NSD1, SIX6, CLASP2, NRARP, RP11-213G2.3, ZNF879, FAM184B, EPB41, DNMT3A, STXBP5L, BLTP1, PHF3, SEMA5B, LCORL, UBR5, TRIM33,
DOP1A, ZMYM2, TRDMT1, STRBP, UBN2, MVB12B, SLCO5A1, FAM135A, CRACD, RORB, USP42, ZNF502, FZD3, MEGF10, BAZ2B, CPSF6, ZNF704, NCOA2, ZNF141, CASTOR3P, KANSL3, MON2, ACVR2B, TRIM9, PHF14,
PRRT4, BHLHE22, NUDT3, STOX2, CELSR3, CENPC, ATF7IP, AMER2, AKT3, ATM, HEATR5B, CLASP1, ZEB2, RNF144A, LRRTM3, MATR3, STAG1, CABP2, SSBP2, ASH1L, HDAC4, USP47, MLLT10, CXXC4, BDP1,
ANKRD36C, RMND5A, ADGRA1, RP3-403A15.5, AGO4, CREB1, DST, HEYL, KDM3B, NEUROG2, RLF, ARID1B, PURG, EMSY, IGSF9, B3GALT2, PCDHA13, CACNA2D2, MAGI3, ILDR2, ARHGEF26, KAT6A, AGK, SP4, ARID2,
ZNF518A, ZSCAN23, ADGRL2, BTBD8, ZNF10, SETD2, RP11-136C24.3, HADHAP1, KDM5A, PPIEL, BRAF, PTPN4, GTF2I, ANKRD20A2P, MAP3K4, RP11-863K10.4, CRBN, DENND11, CDH12P2, TRAK1, PCF11, RADIL, DLL1, LY6H, HES5,
C1QTNF3-AMACR, PHF2, NR2E1, REV1, GLCCI1, RSBN1, ZNF248, MAB21L1, KALRN, CCDC89, GRIP1, CNOT6L, ADGRV1, RASGEF1C, C2orf68, ZNF250, NECAP1P2, SNRNP200, NCAM1, AGAP4, ZNF138, P2RY1, GDAP1, ADAM22, ZNF3,
GTF2IRD2B, NEK4, SF3B1, GUSBP9, TRIM13, SORCS1, MAPK8, CRYBG3, RPS27P25, ZNF572, AC092835.2, SECISBP2, CTD-2530H12.5, CCDC191, TTC23L, DCAF8, MARCHF1, PPFIA2, NKD2, KDR, MACROH2A1, ST18, NFXL1, THAP9, ATAD2B,
SLC35F1, BOD1L1, BIRC6, CDH23, NHLRC2, ZNF197, NRXN1, STAG3, ZNF34, PTPRO, TRIB2, DPY19L2, ZNF385D, COL2A1, RGS22, CNOT2, IQCB1, BSN, C2CD5, GADD45G, PPM1L, WDR35, QTMAN, TIGD3, THAP12P2,
ZKSCAN7, CAND1, ALMS1P1, RP4-777O23.3, HDAC9, ZNF662, ANKS1A, ACTG1P1, GAPDHP42, CH17-64J14.4, PTPRG, ZFYVE9, PCDH8, P2RY12, KDM5B, LRP6, NPHP4, PTPRD, BEND5, TNKS, RIF1, PASK, RGS16, BTG1P1, LANCL2
